PMC1937523__F3
Homo sapiens, Harmonizome dataset PFOCR Pathway Figure Associations 2024

Comparison between the gene expression profiles and predicted substrate uptake rates (Pathway Figure Optical Character Recognition, )

Study: PMC1937523
Link: https://pfocr.wikipathways.org/figures/PMC1937523__F3.html
Set type: pathway
Association: protein-pathway associations extracted from figures in published literature
Measurement: association by literature curation

Genes (8):
- CIT (citron rho-interacting serine/threonine kinase)
- DLD (dihydrolipoamide dehydrogenase)
- GALE (UDP-galactose-4-epimerase)
- GALP (galanin like peptide)
- GALT (galactose-1-phosphate uridylyltransferase)
- GIP (gastric inhibitory polypeptide)
- MAL (mal, T cell differentiation protein (MAL blood group))
- PTS (6-pyruvoyltetrahydropterin synthase)
